# atrial cardiac muscle tissue development

Organism: Danio rerio
Source: Gene Ontology annotations
Aspect: biological process
Evidence codes: IMP mutant phenotype

The process whose specific outcome is the progression of cardiac muscle of the atrium over time, from its formation to the mature structure.

Genes annotated directly (2):
- rbm24b (RNA binding motif protein 24b): acts upstream of or within, IMP PMID:22011202
- rbm24a (RNA binding motif protein 24a): acts upstream of or within, IMP PMID:22011202

Further genes annotated to more specific terms (1):
- isl1a (ISL LIM homeobox 1a)

Identifier: GO:0003228
Synonyms: atrial myocardium development
Parent terms: is a cardiac muscle tissue development
Child terms with annotated genes: sinoatrial node development (1)
